# GNL3

Organism: Homo sapiens
Source: Enrichr library huMAP
Set type: proteins that physically interact with the named protein or belong to its complex
Resource: http://proteincomplexes.org/

Genes (29):
DDX21, DDX27, DDX47, DHX30, DKC1, EBNA1BP2, GZF1, IMP3, IMP4, LARP7, LYAR, MPHOSPH10, MYBBP1A, NOP16, NOP53, NOP56, PES1, RBM28, RIOX2, RPF2, RPS17, RPS5, RRS1, STAU2, TENT4B,
TSR1, UTP18, ZCCHC9, ZNF771
